# renal urate salt excretion

Organism: Mus musculus
Source: Gene Ontology annotations
Aspect: biological process
Evidence codes: IEA electronic annotation; IMP mutant phenotype; ISO sequence orthology; ISS sequence or structural similarity

The elimination of urate salt or uric acid from peritubular capillaries (or surrounding hemolymph in invertebrates) into the renal tubules to be incorporated subsequently into the urine.

Genes annotated directly (3):
- Abcg3 (ATP binding cassette subfamily G member 3): involved in, IEA; ISO
- Umod (uromodulin): acts upstream of or within, IMP PMID:29357410
- Abcg2 (ATP binding cassette subfamily G member 2 (Junior blood group)): acts upstream of or within, IMP (occurs in intestine) PMID:32239172; IMP (occurs in intestine) PMID:32488095; ISS PMID:32488095 | involved in, ISS; IEA; ISO

Identifier: GO:0097744
Parent terms: is a renal tubular secretion
